Organism: Homo sapiens
Source: DSigDB
Evidence: text mining of abstracts

Genes named with it (2):
- BBS9 (Bardet-Biedl syndrome 9): PMID 23875244, 21840659, 22422678, 23733262, 23204011
- XDH (xanthine dehydrogenase): PMID 23621555, 24152124, 20401506, 22956350, 22541837, 21617552

Compound: Febuxostat
